Organism: Homo sapiens
Source: Harmonizome dataset GeneRIF Biological Term Annotations
Set type: biological term
Association: gene-biological term associations from literature-supported statements describing functions of genes
Measurement: association by literature curation

Genes (24):
RHD CES1 MMP3 IL6 IFNL3 CRYGD CXCL13 CRP FUT2 HBA1 ROBO1 HLA-B RGN ART4 AFP MIF SDC1 SERPINB3 HLA-A HLA-DRB1 CTLA4 KIR3DL1 IRF5 AQP4

Set: serologic
